GO term: protein O-linked glycosylation
Species: Canis lupus familiaris
Database: Gene Ontology annotations
Description: A glycoprotein biosynthetic process starting with the covalent linkage of carbohydrate or carbohydrate derivative unit via a glycosidic bond to the oxygen atom of a serine, threonine, hydroxylysine, hydroxyproline or tyrosine side chain in a protein, which can be further elongated with the sequential addition of sugar units resulting in the formation of a protein O-linked glycan.
Identifier: GO:0006493
Synonyms: protein amino acid O-linked glycosylation
Parent terms: is a glycoprotein biosynthetic process
Child terms with annotated genes: protein O-linked glycosylation via N-acetylgalactosamine (15); protein O-linked glycosylation via mannose (16); protein O-linked glycosylation via fucose (6); protein O-linked glycosylation via glucose (5); protein O-linked glycosylation via galactose (1); protein O-linked glycosylation via xylose (36)
Aspect: biological process
Evidence codes: IBA biological aspect of ancestor; IEA electronic annotation; ISS sequence or structural similarity

Genes annotated directly (4):
- EOGT (EGF domain specific O-linked N-acetylglucosamine transferase): involved in, ISS; IEA
- FUT9 (fucosyltransferase 9): involved in, ISS; IEA
- OGT (O-linked N-acetylglucosamine (GlcNAc) transferase): involved in, IEA; IBA
- POMGNT2 (protein O-linked mannose N-acetylglucosaminyltransferase 2 (beta 1,4-)): involved in, ISS

Genes annotated directly: involved in, IBA; IEA (19):
GALNT12, GALNT10, LOC102152620, GALNT8, GALNT18, GALNT1, GALNTL6, GALNT15, GALNT5, A4GNT, POGLUT1, GALNT9, GALNT6, GALNT11, GALNT16, GALNT2, B3GALNT2, GALNT17, GALNT3

Genes annotated directly: involved in, IEA (25):
B3GALNT1, B3GALT2, B3GALT4, B3GALT5, B3GALT6, B3GNT3, B3GNT4, B3GNT6, B3GNT7, B3GNT8, B3GNT9, C1GALT1C1, FKTN, GALNT13, GALNT14, LOC111097775, MGAT5B, POMGNT1, POMK, POMT1, POMT2, ST6GALNAC2, TET2, TET3, XXYLT1

Further genes annotated to more specific terms (59):
ACCS, ANGPT1, B3GAT1, B3GAT2, B3GAT3, B3GLCT, B4GAT1, CHPF, CHPF2, CHST11, CHST13, CHST3, CHST7, CHSY1, CHSY3, COLGALT1, CRPPA, CSGALNACT1, CSGALNACT2, DPM1, EXT1, EXTL1, EXTL3, FKRP, FUT2,
FUT2B, FUT8, GCNT1, GLCE, GXYLT1, GXYLT2, HS2ST1, HS3ST1, HS3ST2, HS3ST3A1, HS3ST5, HS3ST6, HS6ST1, LARGE1, LARGE2, LOC489516, NDST1, NDST2, NDST3, NDST4, POFUT1, POFUT2, POGLUT2, POGLUT3, PXYLP1,
RXYLT1, SLC35B2, TMEM260, TMTC1, TMTC2, TMTC3, TMTC4, XYLT1, XYLT2
